LAMTOR5 (Homo sapiens): relations recorded in curated interaction databases

LAMTOR5 interacts with ACAA2 (IntAct/BioGRID) [PMID 23414517]; AK6 (IntAct) [PMID 25416956]; AKR1C2 (IntAct/BioGRID) [PMID 23414517]; ALB (BioGRID) [PMID 23241634]; ANKRD46 (IntAct/BioGRID) [PMID 23414517]; ASGR1 (BioGRID) [PMID 23241634]; ATP6AP2 (IntAct/BioGRID) [PMID 26496610]; ATP6V0A1 (BioGRID) [PMID 33961781]; ATP6V0A2 (BioGRID) [PMID 33961781]; ATP6V1C1 (BioGRID) [PMID 26344197]; BAG6 (IntAct/BioGRID) [PMID 26496610]; BHMT (BioGRID) [PMID 23241634]; BIRC5 (IntAct/BioGRID) [PMID 28807996, 30692632, 32296183]; BLOC1S1 (BioGRID) [PMID 33961781]; BLOC1S2 (BioGRID) [PMID 33961781]; BORCS5 (BioGRID) [PMID 33961781]; BORCS6 (BioGRID) [PMID 26186194, 33961781]; BORCS7 (BioGRID) [PMID 33961781]; BORCS8 (BioGRID) [PMID 33961781]; C9 (BioGRID) [PMID 23241634]; CD74 (BioGRID) [PMID 23241634]; CDC16 (BioGRID) [PMID 33961781]; CEP126 (IntAct/BioGRID/HPRD) [PMID 16169070]; CEP70 (IntAct/BioGRID) [PMID 25416956, 32296183]; CFB (BioGRID) [PMID 23241634].
LAMTOR5 interacts with CLIC5 (IntAct/BioGRID) [PMID 23414517]; DBI (BioGRID) [PMID 23241634]; DNAJA3 (IntAct/BioGRID) [PMID 23414517]; DNLZ (BioGRID) [PMID 33961781]; DSTN (BioGRID) [PMID 22939629]; E2F1 (BioGRID) [PMID 23352642]; ECT2 (IntAct/BioGRID) [PMID 23414517]; EEF1A1 (IntAct/BioGRID/HPRD) [PMID 16169070, 23414517]; EIF3A (IntAct/BioGRID) [PMID 23414517]; EIF4B (IntAct/BioGRID) [PMID 23414517]; ERI3 (BioGRID) [PMID 33961781]; FGFR3 (IntAct) [PMID 32814053]; FHL2 (BioGRID) [PMID 33961781]; FKBP1A (IntAct) [PMID 32814053]; FNIP2 (BioGRID) [PMID 33961781]; GAPDH (IntAct/BioGRID/HPRD) [PMID 16169070]; GBA2 (IntAct/BioGRID) [PMID 26496610]; GFER (BioGRID) [PMID 33961781]; GFM2 (BioGRID) [PMID 33961781]; GIT1 (IntAct/BioGRID/HPRD) [PMID 16169070, 23414517]; GIT2 (IntAct/BioGRID) [PMID 23414517]; GORASP2 (BioGRID) [PMID 22939629]; GPRASP1 (BioGRID/HPRD) [PMID 16169070]; GRIN2C (IntAct) [PMID 32814053]; GSN (IntAct) [PMID 32814053].
LAMTOR5 interacts with HEBP2 (IntAct/BioGRID) [PMID 23414517]; HMCES (BioGRID) [PMID 33961781]; HNF4A (BIND) [PMID 14988562]; HNRNPH1 (BioGRID) [PMID 26760575]; HRAS (BioGRID) [PMID 30442766]; HSPA2 (IntAct) [PMID 32814053]; HSPA5 (BioGRID) [PMID 22939629]; HSPA9 (IntAct/BioGRID) [PMID 23414517]; HTT (IntAct/BioGRID) [PMID 25959826]; IFITM1 (BioGRID) [PMID 34709727]; IFITM3 (BioGRID) [PMID 34709727]; INPP5F (BioGRID) [PMID 33961781]; ITGB1 (IntAct/BioGRID) [PMID 23414517]; ITPA (BioGRID) [PMID 33961781]; KEAP1 (BioGRID) [PMID 30692632]; KIF1B (IntAct/BioGRID) [PMID 23414517]; KLHL6 (BioGRID) [PMID 28807996]; KMT2E (IntAct/BioGRID) [PMID 23414517]; KRAS (BioGRID) [PMID 30442766]; KXD1 (BioGRID) [PMID 33961781]; LAMP1 (DIP/BioGRID) [PMID 25567906, 35271311]; LAMTOR1 (IntAct/DIP/BioGRID) [PMID 22980980, 25561175, 25567906, 29123114, 33961781]; LAMTOR2 (IntAct/DIP/BioGRID) [PMID 22980980, 25561175, 25567906, 29123114, 33961781, 35271311]; LAMTOR3 (IntAct/BioGRID) [PMID 22980980, 25561175, 29123114, 33961781]; LAMTOR4 (IntAct/DIP/BioGRID) [PMID 22980980, 23414517, 25416956, 25561175, 25567906, 29123114 and 2 more].
LAMTOR5 interacts with LRIF1 (BioGRID/HPRD) [PMID 16169070]; MAF1 (IntAct/BioGRID/HPRD) [PMID 16169070]; MAPT (IntAct) [PMID 35063084]; MAX (BIND) [PMID 12808131]; MCPH1 (BioGRID) [PMID 29150431]; MED12L (IntAct/BioGRID) [PMID 23414517]; MEOX2 (IntAct/BioGRID) [PMID 25416956]; MKLN1 (IntAct/BioGRID) [PMID 23414517]; MOB2 (BioGRID) [PMID 33961781]; MOV10 (BioGRID) [PMID 22658674]; MT2A (BioGRID) [PMID 23241634]; MTHFD2L (BioGRID) [PMID 33961781]; MTOR (IntAct) [PMID 22980980]; MYC (BIND) [PMID 12808131]; MYF6 (IntAct/BioGRID) [PMID 23414517]; MYH3 (IntAct/BioGRID) [PMID 23414517]; MYOG (IntAct/BioGRID) [PMID 23414517]; NCOA6 (BioGRID) [PMID 14578865]; NKIRAS2 (BioGRID) [PMID 33961781]; NR1H2 (BioGRID) [PMID 30692632]; NR1H3 (BioGRID) [PMID 30692632]; NRAS (BioGRID) [PMID 30442766]; NXF1 (BioGRID) [PMID 22658674]; PDK1 (BioGRID) [PMID 23241634]; PEG10 (IntAct/BioGRID) [PMID 23414517].
LAMTOR5 interacts with PIP4P1 (BioGRID) [PMID 35271311]; PLXDC2 (BioGRID) [PMID 33961781]; PMVK (BioGRID) [PMID 35271311]; PPARA (IntAct/BioGRID) [PMID 23414517]; PTP4A2 (BioGRID) [PMID 36300783]; RAB9A (IntAct/BioGRID) [PMID 29568061]; RABIF (IntAct/BioGRID/HPRD) [PMID 16169070]; RAC1 (BioGRID) [PMID 31871319]; RAC2 (BioGRID) [PMID 31871319]; RBP4 (BioGRID) [PMID 23241634]; RHOA (BioGRID) [PMID 31871319]; RHOQ (BioGRID) [PMID 31871319]; RIF1 (IntAct) [PMID 16169070]; RPL23 (BioGRID) [PMID 33961781]; RPTOR (IntAct/BioGRID) [PMID 22980980, 25561175, 33961781]; RRAGA (IntAct/BioGRID) [PMID 22980980, 25561175, 33961781]; RRAGB (IntAct/BioGRID) [PMID 22980980, 25561175]; RRAGC (IntAct/BioGRID) [PMID 22980980, 25561175, 33961781]; RRAGD (IntAct/BioGRID) [PMID 25561175, 33961781]; SARS1 (IntAct) [PMID 32814053]; SERPINA1 (BioGRID) [PMID 23241634]; SFPQ (IntAct/BioGRID) [PMID 23414517]; SGTB (IntAct/BioGRID) [PMID 26496610]; SHB (IntAct/BioGRID) [PMID 23414517]; SIN3A (BioGRID) [PMID 21706058].
LAMTOR5 interacts with SKP1 (IntAct/BioGRID) [PMID 23414517]; SLC18B1 (BioGRID) [PMID 35271311]; SLC31A1 (BioGRID) [PMID 35271311]; SLC38A9 (IntAct/DIP/BioGRID) [PMID 25561175, 25567906, 33961781]; SMAD4 (IntAct/BioGRID) [PMID 23414517]; SNAPIN (BioGRID) [PMID 33961781]; SNX5 (IntAct/BioGRID) [PMID 23414517]; SORT1 (IntAct/BioGRID) [PMID 26496610]; STAT4 (IntAct) [PMID 22740693]; STK38 (BioGRID) [PMID 33961781]; STK38L (BioGRID) [PMID 33961781]; STK4 (BioGRID) [PMID 26657153]; STX12 (BioGRID) [PMID 35271311]; TAF1 (BIND) [PMID 12808131]; TAF9 (BioGRID) [PMID 25416956]; TBC1D4 (IntAct/BioGRID) [PMID 23414517]; TCAP (IntAct/BioGRID) [PMID 23414517, 32296183]; TCF12 (IntAct/BioGRID) [PMID 23414517]; TFCP2 (BioGRID) [PMID 33961781]; TGFB1 (BioGRID) [PMID 23241634]; TOP2B (BioGRID) [PMID 23241634]; TP53 (BioGRID) [PMID 26229107]; TRIM55 (BioGRID) [PMID 31391242]; TRIM63 (BioGRID) [PMID 31391242]; TRMT6 (BioGRID) [PMID 33961781].
LAMTOR5 interacts with TSEN15 (BioGRID) [PMID 33961781]; TTF2 (BioGRID) [PMID 33961781]; UBP1 (BioGRID) [PMID 33961781]; UBQLN1 (IntAct) [PMID 32814053]; USP47 (BioGRID) [PMID 33961781]; UTP14A (IntAct/BioGRID/HPRD) [PMID 16169070]; VOPP1 (IntAct) [PMID 16169070]; VRK1 (BioGRID) [PMID 35271311]; YTHDC1 (BioGRID) [PMID 21988832]; ZBTB16 (IntAct/BioGRID/HPRD) [PMID 16169070, 23414517, 25416956, 32296183]; ZNF592 (IntAct/BioGRID) [PMID 23414517]; ZRANB1 (BioGRID) [PMID 35944360].
LAMTOR5 is in a complex with ATP6V0C (CORUM) [PMID 25002183]; ATP6V0D1 (CORUM) [PMID 25002183]; ATP6V1A (CORUM) [PMID 25002183]; ATP6V1B2 (CORUM) [PMID 25002183]; AXIN1 (CORUM) [PMID 25002183]; LAMTOR1 (IntAct/CORUM) [PMID 14681455, 25002183, 25567906, 29107538, 29138253, 29285400]; LAMTOR2 (IntAct/CORUM) [PMID 14681455, 25002183, 25567906, 29107538, 29138253, 29285400]; LAMTOR3 (IntAct/CORUM) [PMID 14681455, 25002183, 25567906, 29107538, 29138253, 29285400]; LAMTOR4 (IntAct/CORUM) [PMID 14681455, 25002183, 25567906, 29107538, 29138253, 29285400]; PRKAA1 (CORUM) [PMID 25002183]; PRKAB1 (CORUM) [PMID 25002183]; PRKAG1 (CORUM) [PMID 25002183]; STK11 (CORUM) [PMID 25002183].